single-stranded RNA binding
Mus musculus, Gene Ontology annotations

Binding to single-stranded RNA.

Identifier: GO:0003727
Synonyms: ssRNA binding
Parent terms: is a RNA binding
Child terms with annotated genes: steroid receptor RNA activator RNA binding (3); poly-pyrimidine tract binding (25); RNA strand annealing activity (4); poly-purine tract binding (38)
Aspect: molecular function
Evidence codes: IBA biological aspect of ancestor; IDA direct assay; IEA electronic annotation; IMP mutant phenotype; IPI physical interaction; ISO sequence orthology; ISS sequence or structural similarity; NAS non-traceable author statement

Genes annotated directly (24):
- Anxa1 (annexin A1): contributes to, ISO
- Aqr (aquarius): enables, IEA; ISO
- Cbx4 (chromobox 4): enables, IDA PMID:16537902
- Cbx6 (chromobox 6): enables, IDA PMID:16537902
- Cbx7 (chromobox 7): enables, IDA PMID:16537902
- Cbx8 (chromobox 8): enables, IDA PMID:16537902
- Cnbp (cellular nucleic acid binding protein): enables, IBA; ISO
- Ddx11 (DEAD/H box helicase 11): enables, ISS; ISO
- Ddx60 (DExD/H box helicase 60): enables, ISS; IBA; ISO
- Dhx9 (DExH-box helicase 9): enables, ISS; ISO
- Dlx2 (distal-less homeobox 2): enables, IPI with Dlx6os1 (has input EMBL:AK038694) PMID:16705037
- Hmgb1 (high mobility group box 1): enables, IDA PMID:19890330
- Ighmbp2 (immunoglobulin mu DNA binding protein 2): enables, IDA PMID:22965130; ISO
- Lonp1 (lon peptidase 1, mitochondrial): enables, IEA; ISO
- Lsm14a (LSM14A mRNA processing body assembly factor): enables, IDA PMID:22745163
- Msi1 (musashi RNA-binding protein 1): enables, IDA PMID:11588182
- Msi2 (musashi RNA-binding protein 2): enables, IDA PMID:11588182
- Piwil1 (piwi-like RNA-mediated gene silencing 1): enables, IDA PMID:11578866; IDA PMID:12062093
- Rbfox2 (RNA binding protein, fox-1 homolog (C. elegans) 2): enables, ISO; IEA
- Rigi (RNA sensor RIG-I): enables, IDA PMID:22314235; IBA; IEA; ISO
- Snrpc (U1 small nuclear ribonucleoprotein C): enables, IEA; ISO
- Strbp (spermatid perinuclear RNA binding protein): enables, IDA PMID:7744952; IBA
- Thra (thyroid hormone receptor alpha): enables, IDA PMID:15180993; ISO
- Tlr7 (toll-like receptor 7): enables, IMP PMID:14976262; ISS; IEA; ISO

Genes annotated directly: enables, ISO (4):
- Hnrnpa1 (heterogeneous nuclear ribonucleoprotein A1)
- Rbmx (RNA binding motif protein, X chromosome)
- Khdrbs3 (KH domain containing, RNA binding, signal transduction associated 3)
- Rbm10 (RNA binding motif protein 10)

Genes annotated directly: enables, ISS; IEA; ISO (7):
A1cf, Hnrnpf, Hnrnpu, Jmjd6, Tlr8, Tsn, Tsnax

Genes annotated directly: enables, IBA (6):
Exosc10, Ilf3, Rbm11, Rbm7, Zfr, Zfr2

Genes annotated directly: enables, ISS; IBA; IEA; ISO (4):
Ifih1 Endov Dhx58 Lactb2

Genes annotated directly: enables, IBA; IEA; ISO (4):
Ago1 Ago2 Ago3 Ago4

Complexes and other annotated entities (2):
- TDRD3-TOP3B type IA topoisomerase complex: enables, NAS PMID:23912945
- Exon junction core complex, Magohb variant: enables, ISS

Further genes annotated to more specific terms (49):
Atxn1, Cirbp, Cpeb2, Dazap1, Ddx1, Ddx3x, Dis3l2, Eif4a3, Eif4a3l1, Eif4a3l2, Elavl4, Fmr1, Fxr1, Hnrnpc, Hnrnpdl, Ikzf1, Khdc1a, Khdrbs1, Khdrbs2, Larp4, Mcrs1, Pabpc1, Pabpc1l, Pabpc2, Pabpc4,
Pabpc4l, Pabpc6, Pabpn1, Pabpn1l, Paip2, Paip2b, Pan3, Patl1, Patl2, Pnpt1, Ppie, Pus1, Rbms1, Rbms2, Rbms3, Rn4.5s, Rps7, Slirp, Sra1, Ssb, Syncrip, Tra2b, U2af2, Zc3h14
